Organism: Homo sapiens
Source: Enrichr library DepMap CRISPR GeneDependency CellLines 2023
Set type: genes whose CRISPR knockout reduces the fitness of a cancer cell line
Resource: https://depmap.org/

Genes (361):
HEXIM1, GPATCH1, COG6, WDR73, PPP2R2A, MED19, LGALS9, SLC33A1, DYNC1LI2, HAPSTR1, C1D, UTP14A, PMM2, AIFM1, STK11, UBE2G2, SLC52A2, EAF1, ASS1, ACOX1, GOLT1B, MED16, UFC1, UBA5, ZFX,
DSCC1, RAB6A, VPS54, MBTPS2, HSD17B4, CNOT11, RPIA, CYB5B, ITGB5, HSP90AB1, CCDC137, SRRM2, POLE3, ABCD1, ZMYND8, DCTN1, TSPYL5, UGP2, OST4, BRAT1, PEX26, CCDC12, TRMT6, PKN2, UNC50,
KRABD5, TRIP13, LGALS9B, LRRC37B, ITGAV, MED10, RIPK3, SLC38A1, TLN1, DROSHA, STARD7, MYBL1, ATG9A, CHCHD5, EIF5B, EFR3A, ABHD17A, ELMO2, KPNA6, CA5A, RNASEH2A, PTK2, CDH2, COG7, SEL1L,
AMFR, TKT, ESCO2, SLC7A1, RTRAF, JMJD6, SFTA2, ARHGAP11A, SP1, UFL1, HMMR, DPH2, PGP, RELA, FLOT1, FIG4, VPS4A, ADAT2, RGPD4, TIPRL, KMT2D, NFRKB, FAF2, SLC31A1, AQP12B,
C18ORF21, LEMD2, ADSS2, EGFR, DDA1, IMPDH2, ENO1, PINX1, IDH3A, SLC25A10, HNRNPA2B1, FLII, SURF4, HNF1B, HSD17B12, EIPR1, INTS13, CBLL1, RELB, FADD, ALX3, INTS15, SCNM1, GET1, PEX6,
AGAP9, LCMT1, CTAGE9, PRDM10, ZFP36L1, UBE2S, BCAP31, PAX8, ATMIN, FUBP1, WWTR1, KRTAP5-3, MED25, SEPSECS, KCNJ9, PEX13, PC, CAMLG, VCL, TACC3, SREK1, CWC25, PPP2R5D, EDC4, CD2BP2,
USE1, TGIF1, ELOA, TEAD1, CRAMP1, GET4, PAPOLA, LRRC37A2, AQP7, EP300, WDR26, EED, MTF1, SMS, ZSWIM8, AMBRA1, HNRNPA1L2, KRAS, PRAMEF20, TOR2A, SUZ12, TRAPPC13, SPRING1, TMEM41B, BTAF1,
EPOP, MXRA7, TAF1D, RAB1A, BRAP, ICE2, CDC25B, C9orf78, H3-3B, TXNRD1, LARP1, SPAG5, STEAP3, ARMC5, GATAD2A, ZNF236, PRDX1, DICER1, RANBP1, LCE1B, C16orf86, HSF1, TPRKB, DEFB129, PDK2,
IMMT, CIRSR, POT1, CERS2, SLC12A9, EHMT2, PIAS1, CHTF8, RGP1, COXFA4, COG2, SLC4A2, YEATS2, TEKT4, TSEN34, NACA2, HNRNPF, GGNBP2, YME1L1, BCL10, LENG1, RTTN, VCPIP1, BRCA1, VPS53,
GOLGA8R, PRCC, GOT2, ACTR5, PNKP, VPS16, H3-4, VPS29, THAP5, TM9SF3, ZC3H13, FCHO2, TMX2, PDCL3, VAC14, CHUK, CIT, TEDC1, POM121, RRP36, UBAP2L, PEX19, ORC3, UFM1, CTC1,
CEP55, BRD2, PPIH, NDE1, DHX35, MRE11, VEZT, DAXX, DCAF15, DPM3, CHTF18, NEK9, TUBB4B, PEX1, LSM12, PPP1CC, KDM8, KRT33A, TUBE1, NDUFA13, CHD8, KIF22, CAND1, RAB10, VPS52,
FZR1, KIF18B, ADAT3, CENPP, ATXN10, STXBP3, WAC, PFDN4, TAFAZZIN, ARHGEF5, LPAR1, HEATR6, KIF14, OR10A4, ODR4, GSDMA, HCN2, POLE4, PGM3, ANAPC13, CADM4, COASY, PEX5, OR8A1, ANKRD11,
RAB18, BLTP2, MTA2, PDCL, SLC7A5, SOS1, DPH1, CARD10, SOCS3, INTS14, CAD, FERMT2, SCRN2, EEFSEC, MED7, MARCHF5, RFK, RASA4, MIX23, TIAL1, PXN, NFE2L3, SLC2A1, ZC3H3, THOC6,
PEX10, TEFM, RIF1, ALG8, AMY2A, COG4, LPA, ELOF1, EMC2, DLST, ACACA, POTEH, TUBD1, SREBF1, NEK6, HMGN1, TRMT61A, CNOT9, CNN2, GPI, RPP25L, KEAP1, KATNB1, UBE2V1, SPTSSA,
FPGS, HEATR3, POLR1G, IGLON5, SEPHS2, KIFC1, NCOA4, SLC3A2, CCNF, IFITM2, PRAMEF18

Set: KMRC-20
